# dystonia 28, childhood-onset

Organism: Homo sapiens
Source: GenCC gene-disease validity submissions

Genes (1):
- KMT2B (lysine methyltransferase 2B): definitive (autosomal dominant, Ambry Genetics); strong (autosomal dominant, Genomics England PanelApp); strong (autosomal dominant, Labcorp Genetics (formerly Invitae)) PMID:493766 PMID:27839873; supportive (autosomal dominant, Orphanet) PMID:27992417; 2 more

Identifier: MONDO:0015004
